# peptidyl-lysine demalonylation

Organism: Mus musculus
Source: Gene Ontology annotations
Aspect: biological process
Evidence codes: IMP mutant phenotype; ISO sequence orthology

The process of removing a malonyl group (CO-CH2-CO) from an malonylated lysine residue in a peptide or protein.

Genes annotated directly (1):
- Sirt5 (sirtuin 5): involved in, IMP PMID:21908771; ISO

Identifier: GO:0036047
Parent terms: is a peptidyl-lysine modification; is a protein demalonylation
